CHOLIC ACID
Homo sapiens, Probes & Drugs

Targets (7):
- AMPC: biochemical pActivity 6.2
- CYP3A4 (cytochrome P450 family 3 subfamily A member 4): biochemical pActivity 4.9
- FECH (ferrochelatase): inhibitor
- GPBAR1 (G protein-coupled bile acid receptor 1): agonist; biochemical pActivity 5.0; cellular pActivity 4.87
- NR1H4 (nuclear receptor subfamily 1 group H member 4): biochemical pActivity 4.24
- PDE3A (phosphodiesterase 3A): biochemical pActivity 4.86
- PLA2G1B (phospholipase A2 group IB): inhibitor
